Organism: Caenorhabditis elegans
Source: WormEnrichr library GO Biological Process AutoRIF Predicted zscore
Set type: genes predicted for the term from their co-expression with genes already linked to it

Genes (200):
aat-5, abts-3, ace-2, acy-3, aex-3, akap-1, arcp-1, azin-1, bam-2, bar-1, bug-1, C26D10.6, C34F6.10, cab-1, camt-1, cca-1, cccp-1, cdh-1, cdka-1, ceh-18, cest-26, clh-2, clip-1, cpna-1, cpna-5,
daf-5, dgk-1, dgk-5, DH11.5, dkf-2, dlk-1, dmsr-1, dmsr-8, dnbp-1, dop-2, dop-5, dyc-1, dyn-1, eat-6, egl-10, egl-19, egl-2, egl-4, egl-44, egl-8, exc-7, exp-2, F21D12.3, F28C1.3, F28E10.1,
F32B5.6, F32B5.7, F46G10.2, F54G2.1, fbxl-1, fmil-1, frm-3, gap-1, gar-2, gbb-1, gbb-2, gcy-28, gfrl-1, glt-4, gpa-7, gpcp-1, grk-2, H10E21.5, H11E01.3, hda-4, hif-1, hlh-11, hlh-30, ida-1, ilcr-1,
inx-1, ist-1, jip-1, jph-1, K05F1.6, kcc-2, kcnl-1, kin-1, kin-2, kin-29, kin-36, klp-4, lec-3, let-756, lev-10, lfi-1, lgc-39, lim-9, lin-14, lin-2, lin-59, mbl-1, mca-3, mec-1, mef-2,
mfsd-6, mgl-2, mig-39, mpz-1, mrp-1, nca-2, ncr-1, ncs-2, ncx-2, ncx-4, nep-11, nep-2, nep-21, nep-26, nfki-1, nhr-1, nhr-88, nhx-4, nkb-1, nlg-1, nlp-14, npr-28, nrsn-1, nrx-1, nssp-70,
olrn-1, par-1, pde-1, pde-3, pde-4, pde-6, pdfr-1, pes-7, pitp-1, pkc-1, plc-1, ptl-1, ptp-3, qui-1, rbc-1, rbf-1, rgs-6, rig-6, rimb-1, rpm-1, rpy-1, rskn-2, saeg-1, seb-3, sem-4,
sipa-1, slo-1, slo-2, sma-9, spv-1, T12A7.2, T23F2.2, T28D6.5, tax-6, tmc-1, tom-1, tpa-1, trk-1, trp-2, tub-2, twk-2, unc-10, unc-103, unc-104, unc-11, unc-13, unc-14, unc-16, unc-18, unc-2,
unc-36, unc-41, unc-43, unc-44, unc-49, unc-53, unc-64, unc-7, unc-73, unc-79, unc-80, unc-82, unc-9, unk-1, vhp-1, W05F2.7, wdfy-3, wdr-62, xbx-5, Y43F8C.3, Y54G2A.26, Y71G10AR.4, ZC581.9, zfh-2, zfp-1

Gene list: acylglycerol catabolic process (GO:0046464)
